GO term: positive regulation of T cell chemotaxis
Species: Homo sapiens
Database: Gene Ontology annotations
Description: Any process that increases the rate, frequency or extent of T cell chemotaxis. T cell chemotaxis is the directed movement of a T cell in response to an external stimulus.
Identifier: GO:0010820
Parent terms: is a regulation of T cell chemotaxis; is a positive regulation of lymphocyte chemotaxis; is a positive regulation of T cell migration
Regulates: positively regulates T cell chemotaxis
Aspect: biological process
Evidence codes: IBA biological aspect of ancestor; IDA direct assay; IEA electronic annotation; IMP mutant phenotype; ISS sequence or structural similarity

Genes annotated directly (12):
- ADAM10 (ADAM metallopeptidase domain 10): involved in, IMP PMID:18373975
- ADAM17 (ADAM metallopeptidase domain 17): involved in, IMP PMID:18373975
- CCL21 (C-C motif chemokine ligand 21): involved in, ISS (occurs in T cell; part of cellular response to chemokine)
- CCL5 (C-C motif chemokine ligand 5): involved in, IDA PMID:16778803; IDA PMID:1699135; IDA PMID:18337562; IDA PMID:7544376
- CCR2 (C-C motif chemokine receptor 2): involved in, ISS; IEA
- CXCL13 (C-X-C motif chemokine ligand 13): involved in, IDA PMID:11554781
- OXSR1 (oxidative stress responsive kinase 1): involved in, IMP (occurs in T cell; part of cellular response to chemokine) PMID:27400149; IBA; IEA
- S100A7 (S100 calcium binding protein A7): involved in, IDA PMID:18606705
- STK39 (serine/threonine kinase 39): involved in, IMP (occurs in T cell; part of cellular response to chemokine) PMID:27400149; IBA; IEA
- WNK1 (WNK lysine deficient protein kinase 1): involved in, IMP (part of cellular response to chemokine) PMID:27400149
- WNT5A (Wnt family member 5A): involved in, IMP PMID:19520808
- XCL1 (X-C motif chemokine ligand 1): involved in, IDA PMID:7602097
